GO term: homologous chromosome orientation in meiotic metaphase I
Species: Candida albicans SC5314
Database: Gene Ontology annotations
Description: The cell cycle process in which the sister centromeres and kinetochores of one chromosome are fused and orientated so the chromosomes attach to microtubules that emanate from the same spindle pole. This process ensures that homologous l chromosomes are segregated at anaphase of meiosis I.
Identifier: GO:0031619
Parent terms: is a chromosome localization; part of meiotic metaphase I homologous chromosome alignment
Aspect: biological process
Evidence codes: IEA electronic annotation

Genes annotated directly (1):
- SPO11 (Spo11p): acts upstream of or within, IEA
